Organism: Homo sapiens
Source: Human Phenotype Ontology gene annotations

Genes with this phenotype in their diseases (17):
- B3GLCT (beta 3-glucosyltransferase): Peters plus syndrome (OMIM:261540)
- HNF1B (HNF1 homeobox B): renal cysts and diabetes syndrome (OMIM:137920)
- LETM1 (leucine zipper and EF-hand containing transmembrane protein 1): Wolf-Hirschhorn syndrome (OMIM:194190, occasional)
- NSD2 (nuclear receptor binding SET domain protein 2): Wolf-Hirschhorn syndrome (OMIM:194190, occasional)
- FGFRL1 (fibroblast growth factor receptor like 1): Wolf-Hirschhorn syndrome (OMIM:194190, occasional)
- ARL6 (ARF like GTPase 6): Bardet-Biedl syndrome 1 (OMIM:209900)
- ABCC2 (ATP binding cassette subfamily C member 2): Dubin-Johnson syndrome (ORPHA:234, very frequent); Dubin-Johnson syndrome (OMIM:237500)
- WHCR (Wolf-Hirschhorn syndrome): Wolf-Hirschhorn syndrome (OMIM:194190, occasional)
- HSD3B7 (hydroxy-delta-5-steroid dehydrogenase, 3 beta- and steroid delta-isomerase 7): Congenital bile acid synthesis defect type 1 (ORPHA:79301, very frequent)
- CTBP1 (C-terminal binding protein 1): Wolf-Hirschhorn syndrome (OMIM:194190, occasional)
- CIITA (class II major histocompatibility complex transactivator): MHC class II deficiency (OMIM:209920)
- UGT1A1 (UDP glucuronosyltransferase family 1 member A1): Crigler-Najjar syndrome type 1 (ORPHA:79234, very frequent)
- CPLX1 (complexin 1): Wolf-Hirschhorn syndrome (OMIM:194190, occasional)
- ESCO2 (establishment of sister chromatid cohesion N-acetyltransferase 2): Roberts-SC phocomelia syndrome (OMIM:268300)
- STK11 (serine/threonine kinase 11): Peutz-Jeghers syndrome (OMIM:175200)
- CCDC28B (coiled-coil domain containing 28B): Bardet-Biedl syndrome 1 (OMIM:209900)
- BBS1 (Bardet-Biedl syndrome 1): Bardet-Biedl syndrome 1 (OMIM:209900)

Genes in whose patients this phenotype was looked for and not seen (1):
- CD40LG : hyper-IgM syndrome type 1 (OMIM:308230, 0/1)

Further genes annotated to more specific terms (103):
IGHG2 INPP5E SUPT16H BRCA1 RFX6 CFTR IL36RN PSAP ZFYVE19 UGGT1 PTPN3 ITGAV BCS1L KRT18 KIF12 HFE FLT3LG ZIC3 RNF43 FOCAD PKHD1 ERCC4 PEX5 ARSA TCTN3
TNPO3 REL CEP290 PSKH1 TGFB1 TTC7A ABCB4 GPR35 GCGR PHKG2 USP9X RFX5 ABCB11 SCARB2 DOCK8 FCGR2A NPHP3 RPGRIP1L POU2AF1 SEMA4D ATP8B1 NRAS IFT140 IL12RB1 BRCA2
PEX2 LONP1 VIPAS39 ROS1 HSD17B4 OAS2 SPIB MMEL1 PEX14 GBA1 POLG IL21R DZIP1L IFT56 GATA6 WDR19 PEX1 FARSB CLDN1 VPS33B LMBRD1 LBR MICOS13 SLC37A4 WDR35
IRF5 LMNA APC BCAP31 KIF3B CC2D2A ABCD1 MKS1 MST1 ITCH CD40LG PI4KA TMEM67 CYP7B1 TMEM216 MED12 MAP2K1 TCF4 AKR1D1 BMP6 IL12A TNFSF15 RFXAP XIAP IGKC
RFXANK DCDC2 JAG1

Phenotype: Biliary tract abnormality
An abnormality of the biliary tree.
Identifier: HP:0001080
Parent terms: is a Abnormality of the biliary system
Child terms with annotated genes: Abnormal biliary tract morphology (105)
